Organism: Homo sapiens
Source: Enrichr library CellMarker Augmented 2021
Set type: marker genes of a cell type
Resource: http://biocc.hrbmu.edu.cn/CellMarker/

Genes (9):
ANPEP CD33 FCGR2A FCGR2B FCGR2C FCGR3A FCGR3B FUT4 ITGAM

Set: Granulocyte:Undefined
